Organism: Homo sapiens
Source: MSigDB 2026.2.Hs, BioCarta pathways

Members (20):
- F2R (coagulation factor II thrombin receptor)
- COL4A4 (collagen type IV alpha 4 chain)
- FGA (fibrinogen alpha chain)
- PROS1 (protein S)
- F2 (coagulation factor II, thrombin)
- PLG (plasminogen)
- TFPI (tissue factor pathway inhibitor)
- PLAT (plasminogen activator, tissue type)
- F10 (coagulation factor X)
- FGB (fibrinogen beta chain)
- SERPINC1 (serpin family C member 1)
- AHSP (alpha hemoglobin stabilizing protein)
- FGG (fibrinogen gamma chain)
- COL4A3 (collagen type IV alpha 3 chain)
- COL4A6 (collagen type IV alpha 6 chain)
- COL4A5 (collagen type IV alpha 5 chain)
- PROC (protein C, inactivator of coagulation factors Va and VIIIa)
- F7 (coagulation factor VII)
- COL4A2 (collagen type IV alpha 2 chain)
- COL4A1 (collagen type IV alpha 1 chain)

Set: BIOCARTA_AMI_PATHWAY
Acute Myocardial Infarction. Myocardial infraction (MI)is the condition of irreversible necrosis of the heart muscle that results from prolonged ischemia. Nearly 1.5 million people in US sustain an MI each year, and this event proves fatal in approximately one third of patients. Approximately 90% of MI result from formation of an acute thrombus that obstructs an atherosclerotic coronary artery. The thrombus transforms a region of plaque narrowing to one of complete vessel occlusion (top right in pink). The responsible thrombus appears to be generated by interactions between the atherosclerotic plaque, the coronary endothelium, circulating platelets, and dynamic vasomotor tone of the vessel wall, all of which overwhelm natural protective mechanisms. The endogenous protective mechanisms against thrombosis include: 1. Inactivation of thrombin by antithrombin III (ATIII), the effectiveness of which is enhanced by binding of ATIII to heparin sulafate. The antithrombin binding region of commercial heparin consists of sulfated disaccharide units (bottom panel). 2. Inactivation of clotting factors Va and VIIIa by activated protein C (protein C*), an action that is enhanced by protein S. Protein C is activated by the thrombomodulin (TM)-thrombin complex. 3. Inactivation of factor VII/tissue factor complex by tissue factor pathway inhibitor (TFPI). Coumarin drugs (Warfarin) blocks the g-carboxylation of Glu residues in prothrombin and factors VII, IX and X which results in incomplete molecules that are biologically inactive in coagulation (left panel). 4. Lysis of fibrin clots by tissue plasminogen activator (tPA). 5. Inhibition of platelet activation by prostacyclin and EDRF-NO. Platelets adhere to exposed collagen and are activated at the site of endothelial damage in the blood vessel. Activated platelets release adenosine diphosphate (ADP), serotonin (5-HT), and thromboxane A2 (TXA2), which activate additional platelets. Binding of thrombin further activates the platelets. Three adjoining platelets are shown in the process of viscous metamorphosis (top right). Increased cellular Ca2+ facilitates binding of fibrinogen. If the intraluminal thrombus at the site of plaque disruption totally occludes the vessel, blood flow beyond the obstruction will cease, prolonged ischemia will occur and MI (usually Q-wave MI) will likely result.
